# 18593982-UpregulatedGeneList

Organism: Homo sapiens
Source: Harmonizome dataset GeneSigDB Published Gene Signatures
Set type: PubMedID
Association: gene-PubMedID associations by PubMedID of publication reporting gene signature
Measurement: association by data aggregation

Genes (30):
JUN, ANGPT2, CDC27, MSI2, BCL2L1, FES, SRC, FGF1, NRAS, AGO2, NUMB, APH1B, RRAS2, HDAC3, HES4, VMP1, FGFR1, JAG2, GADD45A, PSEN1, MERTK, FAIM, CDCA4, CDC25C, BCL10,
XIAP, EGFR, WNT3, ANGPT1, VEGFA

Study: PMID:18593982
Link: http://genesigdb.org/genesigdb/signaturedetail.jsp?signatureId=18593982-UpregulatedGeneList
